Phenotype: long curved mitotic spindle during anaphase
Species: Schizosaccharomyces pombe
Database: PomBase single-locus phenotype annotations
Description: A spindle phenotype in which the mitotic spindle is curved (i.e. follows a smooth bend rather than a straight line) and longer than normal during anaphase.
Identifier: FYPO:0004439
Synonyms: curved mitotic spindle with increased mitotic spindle length during anaphase; elongated curved mitotic spindle during anaphase; long curved bipolar mitotic spindle during anaphase; long curved mitotic spindle during anaphase during vegetative growth; long curved mitotic spindles during anaphase; long curved spindle during anaphase of mitosis
Parent terms: is a long mitotic spindle

Genes whose perturbation gives this phenotype (8):
- pim1 (RCC1 family Ran GEF): pim1-d1 (unknown, Not assayed or wild type, microscopy) PMID:25963819
- imp1 (importin alpha family nuclear import signal receptor adaptor Imp1): imp1delta (deletion, microscopy) PMID:25963819
- moe1 (translation initiation factor eIF3d): moe1delta (deletion, cell growth assay) PMID:11102508
- dad2 (DASH complex subunit Dad2): dad2delta (deletion, microscopy) PMID:17352737
- mal3 (microtubule-binding protein Mal3): mal3-Q89R (amino_acid_mutation, Not assayed or wild type, microscopy) PMID:22134091
- int6 (translation initiation factor): int6delta (deletion, microscopy) PMID:11121040
- cdc48 (AAA family ATPase CDC48): cdc48-353 (amino_acid_mutation, Not assayed or wild type, microscopy) PMID:25963819
- gtb1 (gamma-tubulin): gtb1-93 (amino_acid_mutation, Not assayed or wild type, cell growth assay) PMID:10749926
